# COLO 678

Organism: Homo sapiens
Source: Enrichr library DepMap WG CRISPR Screens Sanger CellLines 2019
Set type: genes whose CRISPR knockout reduces the fitness of a cancer cell line
Resource: https://depmap.org/

Genes (36):
PNISR, UBE2S, ZNF285, UBE2N, KRAS, BAK1, CXCL11, VCX2, C1D, CTNNB1, YPEL5, IGLON5, ZNF69, KLF5, GCNT3, ETFRF1, MDM2, RAP1B, SMIM19, NDE1, SNAP23, TUBB8, MCTS1, SART1, UGT1A8,
CCDC86, CST4, MUC20, PRAMEF1, TLK2, TOMM7, SKAP2, ACTR3C, HMGN5, SHOC2, GSTA5
